H3K27me3 Fetal Lung
Homo sapiens, Enrichr library Epigenomics Roadmap HM ChIP-seq

Set type: genes marked by a histone modification in a cell type, from ChIP-seq
Resource: http://www.roadmapepigenomics.org/

Genes (1090):
HS6ST3 EBI3 NDST3 SLCO5A1 GPR62 JAG2 TPBG STRBP PF4V1 LUZP2 QRFPR SPINK2 FREM3 FAIM2 MTUS1 SORL1 MAT1A MIR29A MME PCLO SLC22A3 DOK1 ELMO1 UBQLN2 KLHL35
HOXC4 SCUBE1 GRB14 MYO5B TUBB4A RXRG CYP2S1 FOLR2 FAM20A CDH12 GLT1D1 TFAP2E SLC2A4 SYNPO2 HAMP GPRC5B FAM135B RRAGD ABCG2 KHDRBS2 BTN1A1 CDH9 LHCGR LRRC55 CLVS1
DNAI2 POPDC1 SLC27A2 CNR1 DBP PF4 CLDN4 ABCB4 IFNA2 B3GAT2 MRAP2 GDF10 SAMD5 GNG2 SYT7 TFF3 CD33 DIRAS1 LILRA2 CD40LG PDZD2 SYNGR2 NPR3 HOPX SFRP5
SPIRE1 PDE4B ZSCAN4 SACS HSF4 SLC6A3 CYBRD1 SGCZ ADRA1D EDARADD RASSF6 LRIG1 TNFRSF21 KIRREL3 RASAL3 TAAR6 SPAG1 SSTR2 OR8A1 MIR190B SORCS1 DNASE1L2 CBS ADORA2B RYR2
IFNA10 NLGN2 SVEP1 CCL24 STEAP4 HERC6 NKAPL HOXC5 CD8B PLXND1 HOXC6 FAM131C SNTG2 SEC14L2 CDH18 IFNA4 LGALS3 CCDC60 CDH7 BEAN1 STMN4 ODF1 FSCN2 MAL2 ELL2
ZNF483 PRSS21 PLAT MSGN1 LRRC56 MARCO MT3 ASPDH KLF5 KCNK15 OR10H5 SOWAHA GALNT12 AJAP1 UAP1L1 CELF4 RGS14 L3MBTL4 CAP2 BNIP3 IGF2-AS FGFBP1 GFRA2 NBL1 SLC27A6
CRYBA1 DEFB125 TMEM163 OPRD1 OR2Y1 KCNJ11 PCDHA10 CRH GABRB1 LILRA3 GLRB TTC39A IFITM5 SNAP25 SPTBN4 AHCY CNN1 IFNA16 FBLN2 OR7A10 OR7A17 LCE1C MIR29B1 SH3GL2 CRTAM
ASRGL1 CGA EPHA6 DBH GSG1L THRB ACVRL1 CCDC88C RRAD RLN1 GIMAP8 PHYHIPL KL RNF180 LILRA1 COMMD3 PROK1 NEFH ASPHD1 TMC6 ANO1 MYO16 USP9X LMF1 FXYD7
SLC16A10 SLC5A5 GMNC SLCO4C1 PHOSPHO1 PTPRU CHRD RIIAD1 SOWAHD KBTBD8 HAPLN4 RASD1 IGFL2 ZNF804B MIR1264 NXNL2 ALDH5A1 SPRY3 TNFRSF1B RNF144B MCC SOX7 PRSS22 LOX SYN1
HS3ST3A1 TNFRSF10C GP1BB IGFBP2 FGF23 ARL4A PDLIM3 UMODL1 STXBP1 ST8SIA4 NODAL CDH20 NRXN3 EPN3 NINJ2 EYA2 RFX8 DSC2 KCNK6 SMPDL3B WFDC10B DACH1 RIN3 RSPO4 OVOL1
PDXK GPR174 GCOM1 NPTXR PATE1 GLDC FBXO32 FUT9 IGFBP1 FIBIN SLC24A2 PGAM2 ADAMTS14 PHYHIP MATN2 PRSS2 MFAP3L GRID2 GABRG2 RGS4 NPW TAGAP CNTNAP3B FZD3 BMPER
CPLX4 LRRC43 CD3E HS3ST3B1 KCNJ4 BSPH1 DPP4 CDO1 CNTNAP4 CDH11 ANXA3 DPY19L2P1 DEFB135 CHDH CHRNB4 TTC9 CCL3L3 SEZ6L2 TUBB6 RIT2 OPRM1 CCDC63 PSD2 CDH23 S1PR5
SLC9D1 GNAZ NKD2 FOLR3 SLC22A23 CD8B2 PTGES CLDN9 RCVRN TMEM154 MMP24 ACTL6B CDHR1 SLAIN1 MOXD1 P2RY6 NPBWR1 CACNA2D2 BPI NANOG CORO2A CLDN5 AQP8 DOCK9 CTXN2
RLN2 TOMM20L GTSF1 CYTH4 IFNA14 DOC2B MYH2 SYT1 PRSS12 NAV1 IL20RA TMEM200B SIX4 IGFN1 ALOX12 SPIB CACNA1E GLB1L3 DRD4 DLL4 RNF222 PCDHGA5 OR10H2 WSCD2 ALDH1L1
KITLG GLS2 TNFRSF11B NUP210 CXCL1 NPY CYP39A1 TMEM45B UBASH3B ANO5 ISM2 NRP2 GPR176 SLC38A3 PGM2 KCNIP4 EPAS1 MYB PRR5 CLRN3 SNX22 ADAMTSL1 KCNN2 SLITRK2 GPR143
PLXDC2 RASL10A DSG2 TPD52L1 FBXO41 AKR7L NKX1-2 CNTN1 AKR7A3 NPB MRGPRF GCKR CCDC85A BCL2L10 NKX2-8 SMAGP ENO2 COL12A1 HAPLN3 SLIT2 COL15A1 KCNC3 SGMS2 STK32B FAM169A
NEGR1 GDPD5 HUNK PRG2 ATP12A CLRN1 COLEC12 COL24A1 PAQR5 ANKLE1 TBX4 GRIK2 CERS1 CRIP1 MMD2 NTRK2 SLC16A12 SH2D1A RUNDC3B GABRQ DOCK10 TBC1D8 MAGI2 MYL2 ADCY8
DCLK1 GALP UPB1 ESX1 TAS2R39 RGL3 STAC ANKDD1A SLC2A3 CASZ1 MESP1 EDIL3 CLDN3 HEPACAM CLDN7 SAMD10 INPP4B VSX1 CCL18 HAGHL MAGEB1 LAMP5 EML2 MYO5C RNF125
TMEM158 CNTN5 PTPRZ1 JAM2 PRDM6 ZNF683 NKAIN2 HAP1 KLHDC7B ITPRIPL2 FIGNL2 ALDH1A2 TWIST1 ETS1 PAH TMEM235 DBX2 PRKAA2 CCDC78 SLC13A5 MAPRE2 IGFL3 CD160 SSTR1 KLK7
SLC5A1 ALPL DKK4 PRRG4 MBP P2RY2 LARP6 SLC9A6 MIR125B1 AVPR1B FZD8 MPZ PLEKHA7 NANOS2 PGLYRP4 ISG20 KLK12 PLEKHB1 ZFPM2 TRPC6 SPOCK3 ECT2L PRDM14 CAMK2A F13A1
ASCL4 CTNNA2 GCM2 TBX21 SV2A FEZF1 HELT ESRP2 DNAH11 UST CILP2 GAD2 CDK15 CD177 CERKL SPINT1 TTLL10 SLC26A8 BMP8A GAL3ST3 IGFL4 MAP1B GPX6 ATP6V1C2 IFNA13
BEST2 BOLL NOS1AP TCL1A GFPT2 ATP8B5P CYP2E1 CEND1 PODXL PGM5 OVGP1 RASSF5 CEBPA SDR16C5 TF DIRAS2 IL17RD OR10H1 GRIA1 G0S2 MC5R LINGO4 MCTP1 MAK CIMAP1B
KRTAP26-1 PLP2 COLQ TRIM72 KCNN1 CPA6 TMEM38A CADM2 OR6C2 RHBDL3 PNMT ARID3C PCDHB3 COL6A5 CST6 LPAR3 DSCAM PRR9 SLC15A1 ADA IFNA17 ACP5 TRPM3 CA13 SNX31
CIITA PPEF2 LECT2 CHN1 ERG LMOD1 TPM3 PCDHB4 TFCP2L1 PRSS1 PERP PRSS57 CTTNBP2 TACR1 SLC2A14 SHCBP1L SCRN1 HOXD8 FBXO40 DUSP5 TRAF5 PPM1N PLCXD1 GJD3 PDE3A
LIX1L DPY19L2 AK7 TNFAIP3 FAM162B ICA1 VWA2 EGLN1 KCNV1 SLC6A7 OLIG3 PCDH10 CCR3 SLC17A4 F11R GNMT THEMIS POLR2M CHRNA4 WFDC10A AKR7A2 PVALB TMEM196 SLC35F4 VWC2
PCDHAC2 IGFBP3 BMP8B CNFN TMEM62 KRTDAP CDA PRR7 LILRB5 ABCG4 DPP7 GNG11 CD38 RGS6 IFNA8 SOX8 ST14 PID1 DTNA SLC16A6 NFATC1 SGK1 TAGLN3 PLA2G2D IGDCC4
KCNH7 DAGLA PAMR1 STAT5A PDZRN3 P4HA3 SKOR1 GRM6 ZFP42 USP2 RASSF2 MDFI MAP3K15 FGF4 SLC24A3 CELSR1 NID1 SAA4 SEC31B BMI1 SLC47A1 MAGEB2 PTPRD ZNF804A MYO1F
MAFB SYT10 TRPM2 RNF112 DOC2GP NEUROD2 PRSS3P2 IFNA1 PTGS1 PRR16 CSDC2 NETO1 DDIT4L AMPD3 CADM4 CHMP7 CPT1C TMEM132D COL9A2 B3GNT7 TEAD4 NOL4 ZDHHC2 ARAP2 LRRC15
CD24 GRIA2 COL22A1 WFDC1 NAP1L2 CXCL2 SCGB1C1 MAGEB4 CCL3 ENTPD3 SPACA1 LCE1E GBX2 ZFAND6 HECW2 ALDH3A1 REEP2 TRIM47 FRZB CRYM IYD A4GALT SIGLEC6 CKM KIAA1217
RASIP1 CRABP1 ELOVL4 PCDH1 TNC MIR377 CSF1 COL9A3 CALY TLL1 ARHGAP36 OXR1 MAB21L1 CRB3 SNCA PM20D1 MICOS10-NBL1 ANKS1B LAG3 GIMAP5 ANKRD55 BICD1 OR2W1 DCUN1D2 LAMA3
ZBTB8B NLRP6 PLA2G3 RHPN2 ADAMTSL3 DCHS1 CTNND2 TMEM150C FAM171B ASCL2 HCRTR1 BPIFB3 AGTR1 SEMA4A USP26 RHBG NR1I3 NKAIN3 RBPMS2 SNAI2 MFSD2B SYNJ2 FZD9 TBC1D30 MEOX2
GAB3 SERPINB9 MALL TMEM54 SFRP4 RHOBTB1 GIPC3 TRIM58 ICAM1 SLC7A5 PIK3R6 PRTN3 GRIN2D PRSS3 PTPRE SPATA3 DNAJB4 SLITRK3 CSMD1 CENPV PRPH VSIG10L KIF19 HIC1 TNFRSF10A
MIXL1 IL17RA KCNH8 DGKZ DNAH9 BCL6B STYK1 NOG OR7A2P SLC47A2 COMMD3-BMI1 TTYH1 NRIP3 SLC2A6 OVOL2 CMTM2 HRH3 GP2 F3 SLC35F1 TUBB3 PPARGC1B JAKMIP2 SUSD5 LILRA6
PCDHGB5 CARD10 RIMS1 SLC7A4 CCDC152 ANO3 MAB21L2 NIPAL4 SLC35D3 SCARA5 FBP1 ANGPT4 GABRG1 GRHL2 CYP19A1 TNFAIP2 CLDN11 HSD11B2 TGFBI OAS2 PTGFR NTN4 DCLK2 PACSIN1 MYZAP
EMB ADCY3 RGS22 EMILIN3 LRGUK TUFT1 SLC6A13 OC90 FAM13C RASD2 RASSF1 BAIAP2L1 KIF21B PPP1R13B EPCAM UNC80 BDKRB2 TCEA3 FGFR2 DISP2 BSND TEKT1 SACK1B TNFRSF10D SPHK1
CLSTN3 OLFML2A SCGB1C2 MAPRE3 AHR ALOX5 LILRA4 FLT3 FBN1 KLHL14 NANOGP1 CRIP3 PSEN2 SLC4A10 SLC38A8 CD14 SRD5A2 NEIL1 SH2D7 KLF2 BACH2 MFSD6 KRTAP4-11 KLK1 STEAP1
WIPF1 GRIP1 IL12A FAM110C PRKAR2B LPAR4 SH2B3 OTUD6A CBFA2T3 GDF1 PCSK9 DGKE B4GALNT3 HOOK1 LCE1B KCNAB1 PADI6 TPPP3 FST SIX1 IGLL1 SLCO4A1 BTC FAM167A GRB10
TDRD7 MAST3 CPE IFNA21 EPHA3 RYR3 PTGER1 MB21D2 CNTNAP3 DAO IFNA5 FOXQ1 ANGPTL4 KCNK9 TTBK1 ERN2 PRKG1 CA12 ADAM8 NXT2 STEAP1B KRT79 SDK2 CDH2 HCRTR2
ENPP1 SLC34A2 DKK1 IL20 USH1C MMP15 KDM4C WWC1 ALOXE3 ATP1B2 DBNDD2 PALM3 GPR150 DES CPNE8 COL25A1 IFNA6 DPYSL3 SCTR FGF22 PLAC9 MPZL3 ATRNL1 PCDHGC4 GJC3
ASS1 MRC2 PODN AQP3 GYPC GNAS-AS1 GPR15 NFE2 ARNT2 ASB2 ARMCX1 DACT2 PCDHAC1 SCIN CXCL3 HS3ST1 ZBBX COL11A1 KLHL2 CCL3L1 CPT1B KCNJ2 ABCC3 LILRB2 SLCO2A1
FCHO1 COL2A1 BIK RTBDN GREM2 GFRA3 HIP1R CACNA1A DNER OR5AU1 TRHDE KCNA4 MYH14 PTH2R CACNA1D NALCN EPS8 SYNM POPDC3 IL17RB DRC11 LTBP2 DPY19L2P2 OSMR LSR
BMPR1B LRRC32 CYP11A1 MRGPRG IQGAP2 HOXA7 TCF21 AVPR1A KCND2 TNFRSF10B SCT SLC6A4 KIRREL2 SNX25 ESYT3 RHBDL1 EPHX3 MEGF11 CAMSAP3 STXBP2 PHLDA2 KCNMB2 CCDC166 C2CD4C ITGA8
ARVCF EDN3 CCNB3 ANK2 PLEC CLEC4G PKHD1L1 LRRC14B C1QL1 LILRB1 TMPRSS12 ST6GALNAC2 GABRB3 RGS7 DKK3 PIEZO2 CNTNAP3C NANOGP8 CTSH CPXM2 IFNA7 BOC ITGA3 CRYGD SH2D1B
SHMT2 RARRES2 TTYH2 HMOX1 GLIPR2 RHPN2P1 LIF SPECC1 SLC25A27 ITM2A VWA5B2 PDE1C FSTL3 ROBO2 IGLL5
